Organism: Homo sapiens
Source: Harmonizome dataset Pathway Commons Protein-Protein Interactions
Set type: interacting protein
Association: protein-protein associations from low-throughput or high-throughput protein-protein interaction data
Measurement: association by data aggregation

Genes (1):
- BTLA (B and T lymphocyte associated)

Set: VTCN1
V-set domain containing T cell activation inhibitor 1. This gene encodes a protein belonging to the B7 costimulatory protein family. Proteins in this family are present on the surface of antigen-presenting cells and interact with ligand bound to receptors on the surface of T cells. Studies have shown that high levels of the encoded protein has been correlated with tumor progression. A pseudogene of this gene is located on chromosome 20. Multiple transcript variants encoding different isoforms have been found for this gene. [provided by RefSeq, Dec 2011] (NCBI Entrez Gene Database, 79679)
Link: http://www.ncbi.nlm.nih.gov/gene/79679
